GO term: tetrahydrofolate interconversion
Species: Dictyostelium discoideum
Database: Gene Ontology annotations
Description: The chemical reactions and pathways by which one-carbon (C1) units are transferred between tetrahydrofolate molecules, to synthesize other tetrahydrofolate molecules.
Identifier: GO:0035999
Synonyms: folate cycle; folate transformations
Parent terms: is a one-carbon metabolic process; is a tetrahydrofolate biosynthetic process
Aspect: biological process
Evidence codes: IBA biological aspect of ancestor; IEA electronic annotation

Genes annotated directly (3):
- DDB_G0279137 (methylenetetrahydrofolate reductase): involved in, IBA; IEA
- DDB_G0280291 (methenyl tetrahydrofolate cyclohydrolase / NADP-dependent methylene H4F dehydrogenase): involved in, IBA
- DDB_G0283121 (methenyl tetrahydrofolate cyclohydrolase / NADP-dependent methylene H4F dehydrogenase): involved in, IBA

Genes annotated directly: involved in, IEA (4):
- fthS (formate-dihydrofolate ligase)
- shmt1 (serine hydroxymethyltransferase)
- shmt2 (serine hydroxymethyltransferase)
- thfA (methylenetetrahydrofolate dehydrogenase (NAD+))
